Disease: peroxisomal disease
Species: Homo sapiens
Database: Rat Genome Database disease ontology annotations
Description: An inherited metabolic disorder that involves peroxisome malfunction.
Identifier: DOID:906
Synonyms: General Peroxisomal Dysfunction; general peroxisomal dysfunctions; Multiple Peroxisomal Dysfunction; Multiple Peroxisomal Dysfunctions; Peroxisomal Disorder; Peroxisomal Disorders
Parent terms: is a inherited metabolic disorder
Child terms with annotated genes: infantile Refsum disease (11); mevalonic aciduria (5); peroxisomal acyl-CoA oxidase deficiency (1); alpha-methylacyl-CoA racemase deficiency (1); Mitchell syndrome (1); peroxisomal biogenesis disorder (33); retinal dystrophy with leukodystrophy (1); D-bifunctional protein deficiency (2); congenital bile acid synthesis defect 4 (1); glutaric acidemia type 3 (2); Refsum disease (13); adrenoleukodystrophy (13); rhizomelic chondrodysplasia punctata (5); acatalasia (1)
Evidence codes: EXP inferred from experiment; IDA direct assay; ISO sequence orthology

Genes annotated directly (6):
- PHYH (phytanoyl-CoA 2-hydroxylase): IDA PMID:9266377
- PEX6 (peroxisomal biogenesis factor 6): ISO PMID:7493019
- PEX5 (peroxisomal biogenesis factor 5): ISO PMID:15732085
- PEX10 (peroxisomal biogenesis factor 10): ISO PMID:25176044
- HSD17B4 (hydroxysteroid 17-beta dehydrogenase 4): EXP from CTD PMID:16385454
- PIPOX (pipecolic acid and sarcosine oxidase): EXP from CTD PMID:10642506

Further genes annotated to more specific terms (53):
ABCC10, ABCD1, ABCD3, ACBD5, ACOX1, ACSBG1, AGPS, AMACR, CAT, CFI, CRP, CYP27A1, ETFA, FAR1, FRS3, GATAD1, GLB1, GNPAT, HMGCR, HMOX1, IFNG, IL2, LOC129998796, MAD2L1BP, MMAB,
MMP10, MMP2, MMP9, MMUT, MRPS10, MVK, NDRG1, NR5A1, PEX1, PEX11B, PEX12, PEX13, PEX14, PEX16, PEX19, PEX2, PEX26, PEX3, PEX7, PFKM, POLH, PPP2R5D, SCP2, SOD2, SUGCT,
TIMP1, TNF, TREM2
